# PD227213

Organism: Homo sapiens
Source: Probes & Drugs

Targets (5):
- POLB (DNA polymerase beta): biochemical pActivity 5.75
- HTT (huntingtin): biochemical pActivity 5.55
- MAPK1 (mitogen-activated protein kinase 1): biochemical pActivity 5.15
- TGR: biochemical pActivity 4.3
- MAPT (microtubule associated protein tau): biochemical pActivity 5.75
